# Lung_Johnson07_1334genes

Organism: Homo sapiens
Source: GeneSigDB
Tissue: Lung
Study organism: Human
Platform: affy_U133Plus2
Source paper: PMID 17699775, SuppTable11

Supplemental Table 1: Genes that show altered expression in HepG2 cells in the presence of exogenously added let-7

Genes (934):
A1CF, AADAC, AASDHPPT, ABCB10, ABCC3, ABT1, AC008074.1, AC011472.1, AC013553.1, ACSM2A, ACVR1B, ACYP2, ADCY7, ADGRG1, AGO2, AGO4, AGPS, AGTR1, AIG1, AK2, AKR1D1, AL928654.7, ALCAM, ALDH3A1, ALDH9A1,
AMPD3, ANKRD17, ANKRD50, ANO10, ANXA3, AOX1, APOB, APOC3, APP, AQP11, AQP3, AQP8, ARHGAP27, ARID3A, ARID5B, ARL4C, ARL5B, ARL6IP6, ARMCX3, ARRDC3, ASH1L, ASPH, ATAD2, ATMIN, ATP5MJ,
ATP6V0A2, ATP6V1F, ATP7B, ATP8B3, ATP9A, ATPAF1, ATRX, AUNIP, AURKA, AURKB, AXL, AZGP1, BAZ1A, BAZ2B, BCCIP, BIRC3, BLOC1S5, BLVRA, BLVRB, BMERB1, BNIP3L, BORA, BRCA1, BRCA2, BRIP1,
BRIX1, BTF3L4, BTG1, BUB1, BUB1B, C12orf57, C18ORF21, C19orf33, C19orf48P, C1S, C2, C4orf46, C5, C9orf152, CACNA2D4, CAPN15, CAPN2, CARNMT1, CAV2, CCDC138, CCDC34, CCDC88A, CCDC9B, CCNA2, CCNB1,
CCNE2, CCNF, CCNG2, CCNJ, CCNY, CD109, CD36, CD55, CD58, CD59, CD7, CD9, CD99L2, CDA, CDC20, CDC23, CDC25A, CDC34, CDC45, CDC6, CDCA2, CDCA3, CDCA5, CDCA7, CDCA8,
CDHR2, CDK1, CDK8, CDKAL1, CDKN2B, CDT1, CEBPD, CEMIP, CENPK, CENPN, CENPQ, CENPU, CEP55, CHAC2, CHD7, CHEK1, CHPF, CHST9, CKS1B, CLIC3, CLIP2, CLP1, CLTB, CLVS1, CMSS1,
CNTNAP3, COIL, COL4A5, COL6A1, COL7A1, CPB2, CPED1, CPOX, CPT1A, CREB3L2, CREB5, CREBRF, CRYBG2, CSE1L, CSGALNACT1, CSGALNACT2, CTDSPL2, CTPS1, CTSB, CTSC, CTSD, CTTN, CYGB, CYP3A5, CYP3A7,
CYP4F11, CYP4F3, DBF4, DBN1, DDC, DDI2, DDIAS, DDX18, DDX19A, DEPDC1, DEPDC1B, DEPP1, DGAT1, DHFR, DICER1, DIMT1, DIO1, DIP2C, DISC1, DKC1, DKK3, DLC1, DLGAP5, DMD, DNAAF4,
DNAJA2, DNAJB9, DNAJC12, DNASE2, DOK6, DONSON, DOT1L, DPAGT1, DPH3, DPH5, DRAM1, DSCC1, DST, DSTYK, DTL, DTNA, DUSP7, DUSP9, DYNLT3, DZIP1, E2F5, E2F6, E2F8, EAF2, ECE2,
EGR1, EIF1AD, EIF4E, ELOVL7, EMP2, EOGT, EPB41L5, ERCC1, ERGIC2, ERMP1, ERO1A, ETNPPL, EXOSC8, EZH2, F2R, FABP1, FABP5, FAM171A1, FAM222B, FAM241A, FAM3B, FANCD2, FANCI, FAS, FASTKD4,
FBL, FBLIM1, FBXO25, FBXO5, FEN1, FIBCD1, FIGN, FIGNL1, FILIP1L, FIP1L1, FIRRM, FLAD1, FMO5, FOSL2, FOXK2, FOXO3, FSAF1, FZD6, G2E3, G3BP1, GABARAPL1, GALE, GALNS, GART, GAS5,
GBP2, GBP3, GCFC2, GDA, GEMIN2, GEMIN5, GEMIN7, GINS1, GINS2, GINS3, GIPC2, GK, GLB1, GLCCI1, GLCE, GLIPR1, GLS, GMNN, GMPR2, GNAI1, GNB1, GNB5, GNG5, GNS, GPC1,
GPD1, GPR157, GRN, GRPEL1, GRPEL2, GSDME, GTPBP4, GYG2, H1-2, H2AC18, H2AC6, H2BC21, H2BC4, H3C10, HAUS1, HAUS4, HAUS6, HBP1, HECW2, HELLS, HERC4, HERPUD2, HIC2, HIPK3, HIVEP2,
HK1, HMGA2, HMMR, HNRNPC, HOMER3, HP, HPCAL1, HS2ST1, HSD17B2, HSPA14, HSPB1, ICAM2, IDS, IFI27, IFI6, IFITM2, IGDCC3, IGF2BP1, IGF2BP2, IGF2BP3, IGFBP1, IGFBP4, IGFBP7, IGSF1, IL10RB,
IL6ST, IMP4, INPP4A, INTS2, IP6K2, IPO4, IPO7, IQCB1, IRAK2, IRF9, ISG15, ITGA2, ITGA3, ITGB3BP, ITGB5, ITIH3, JCAD, JDP2, KAT2B, KBTBD8, KDSR, KIF15, KIF18A, KIF23, KIF2C,
KIFC2, KIZ, KLC1, KLF11, KLF5, KLHL14, KLHL24, KNSTRN, KNTC1, KRCC1, KRT15, KRT20, KRT23, KRT80, KRTAP1-5, KRTAP3-1, L3MBTL1, LACC1, LAIR2, LAMB2, LAMTOR3, LARP6, LBR, LEAP2, LEPROTL1,
LGALS1, LGALS2, LGALS3, LGALS7, LIN28B, LIN52, LMBR1, LMNB1, LOX, LOXL2, LRIG3, LRMDA, LRP10, LRR1, LRRC37A2, LRRC37A3, LSM11, LSM14A, LSM6, LTBP3, LURAP1L, LY96, LYAR, MACO1, MACROH2A1,
MAD2L1, MAL2, MALAT1, MAP1B, MAP3K8, MAPK6, MAPKAPK5, MARCHF2, MARCHF8, MARCKS, MARF1, MARS2, MASTL, MATR3, MBL2, MBNL2, MBNL3, MBTPS1, MCAM, MCM10, MCM2, MCM3, MCM4, MCM5, MCM6,
MCM7, MCM8, MEAK7, MED6, MED8, MELK, MET, METRNL, MFSD6, MGAT4A, MICAL2, MICB, MIS18A, MIX23, MIXL1, MKI67, MLLT11, MMP3, MMP7, MND1, MNS1, MOAP1, MOSMO, MRS2, MRTO4,
MSH6, MSLN, MSRB3, MT1E, MT1F, MT1H, MT1M, MT1X, MT2A, MTCL1, MTF2, MTFR1, MTFR2, MTMR11, MTTP, MTURN, MUC13, MUC15, MVP, MXI1, MXRA7, MXRA8, MYCBP, MYO15B, MYO1D,
MYO5A, MYO6, N4BP2L1, NAA15, NABP1, NAF1, NAP1L1, NASP, NBEA, NCAPG, NCAPH, NCEH1, NCF2, NDC1, NDRG1, NDRG4, NEGR1, NEIL3, NEK2, NEK3, NEXN, NFIB, NHLRC3, NID1, NIPSNAP3A,
NKIRAS1, NME6, NMI, NMRK1, NOL11, NOL3, NOL4L, NOLC1, NOP14, NOP16, NOP56, NR1D2, NR1H4, NR2F1, NRAS, NRBP2, NTN4, NUF2, NUFIP1, NUP160, NUP205, NUP35, NUP37, NUP50, NUP98,
NUPR1, OAS1, OBI1, ODAM, OPTN, ORC1, ORC6, ORM1, ORM2, OSGIN2, OSTM1, PA2G4, PABIR2, PABPC4, PAICS, PAK1IP1, PANX1, PAPSS2, PAQR5, PARD6B, PARPBP, PAX6, PBK, PCBP2, PCLAF,
PCMTD1, PCTP, PCYT1B, PDE12, PDGFA, PDGFC, PGRMC1, PHF19, PHF20L1, PHLDB3, PIGA, PIGC, PIGL, PINK1, PIP4P2, PIP5K1B, PJA2, PKDCC, PKNOX1, PLAGL1, PLAGL2, PLAU, PLEKHH2, PLEKHM1, PLK1,
PLK4, PLXNB2, PNKD, PNN, PNO1, PNRC1, POLA1, POLE2, POLR1B, POLR1E, POLR2D, POLR3G, POLR3K, POPDC3, PPAT, PPIH, PPP4C, PRIM1, PRIM2, PRIMA1, PRKAR2A, PRKCA, PRMT3, PROCR, PROSER1,
PSME4, PTGR1, PTP4A1, PTPRM, PTPRN2, PUDP, PURB, PYCARD, QKI, RAB31, RABEP2, RABGGTB, RAD18, RAD51, RAD51AP1, RALGPS2, RAMAC, RANBP1, RAP2B, RASD1, RASSF2, RBBP7, RBM14, RBM24, RBP1,
RBPMS, RC3H2, RECK, RETREG2, RFC2, RFC3, RFC4, RFC5, RFFL, RFWD3, RGS3, RHOB, RHOQ, RHPN2, RIF1, RIGI, RIMS3, RIT1, RMI1, RMI2, RNF144A, RNF213, RP3-412A9.11, RPL35, RPS6,
RPS6KA3, RPUSD3, RRAGD, RRM1, RRM2, RRM2B, RRN3, RRP15, RRP1B, RTCA, RTN4IP1, RUMY4, S100A2, S100A4, S100A6, S100PBP, SACK1D, SACS, SAMD5, SAR1B, SASS6, SAT1, SCAMP1, SCARB2, SCD,
SCGN, SCN9A, SCPEP1, SDE2, SEL1L3, SEMA3B, SEMA3G, SEPTIN6, SERINC2, SERP1, SERPINA3, SERPINE1, SEZ6L2, SGCB, SGO2, SH3BGRL, SH3BGRL3, SH3BP5, SH3GLB1, SHCBP1, SIAE, SIAH1, SKA1, SKP2, SLC16A10,
SLC16A6, SLC17A2, SLC20A1, SLC22A7, SLC23A2, SLC25A13, SLC25A24, SLC25A32, SLC25A33, SLC26A11, SLC2A14, SLC2A3, SLC30A10, SLC35D2, SLC35F5, SLC39A14, SLC40A1, SLC43A1, SLC44A1, SLC44A5, SLC4A11, SLC4A5, SLC5A6, SLC66A3, SLC67A1,
SLC6A14, SLC6A6, SLC7A11, SLC7A2, SLC7A6, SLC9D1, SLCO4C1, SLF1, SLF2, SMAD2, SMARCA2, SMC1A, SMC2, SMC3, SMIM14, SMIM3, SMPD1, SMURF2, SNAP23, SNAPC5, SNX5, SOAT2, SOCS1, SOX4, SPC25,
SPCS3, SPDL1, SPON2, SPRYD4, SPRYD7, SPTAN1, SQSTM1, SSX2IP, ST6GALNAC2, STEAP3, STIL, STING1, STK17A, STK40, STX3, SULT1C2, SUPT16H, SUSD2, SUV39H2, SYNGR3, SYTL1, SYTL2, TACC2, TACC3, TAF5,
TAF5L, TAFA5, TAGLN, TBC1D3F, TBX3, TCAIM, TCERG1, TCOF1, TDP1, TEAD4, TECPR1, TEP1, TET1, TFAM, TFDP1, TFRC, TGDS, TGFB1, TGFB1I1, TGFBR3, THEM4, TIMM8A, TIMP2, TIPIN, TK1,
TK2, TLCD3A, TLNRD1, TM4SF5, TMEFF1, TMEM106B, TMEM139, TMEM140, TMEM144, TMEM167A, TMEM187, TMEM243, TMEM79, TMEM87B, TMEM97, TMPO, TMSB4X, TNFRSF11A, TNFRSF14, TNFSF10, TNRC6A, TOP1MT, TOP2A, TOPBP1, TP53I3,
TP53INP1, TPBG, TPM2, TPR, TPX2, TRAF5, TRAM1, TRIB2, TRIM2, TRIM22, TRIP13, TRMT1L, TRPV2, TSC22D1, TSPO, TSR1, TTC3, TTC39B, TTC7B, TTK, TTLL4, TTYH2, TUBA1A, TUBB2A, TUBB2B,
TUBE1, TUBG1, TUSC2, TXLNG, TYMS, UBASH3B, UBE2H, UBE2Q2, UBE2T, UCHL5, UGCG, UHMK1, UHRF1, UNC93A, USP10, UTP15, VAMP1, VAMP3, VEZF1, VNN1, VPS33A, VPS54, VRK1, VSIG10, WASHC3,
WBP11, WDHD1, WDR45, WNK4, XPO4, XPO5, YIPF4, YOD1, YPEL3, YPEL5, YWHAH, ZBTB20, ZBTB4, ZC3HAV1L, ZCCHC10, ZCCHC9, ZDHHC2, ZFP90, ZIM2, ZMAT3, ZNF117, ZNF200, ZNF224, ZNF226, ZNF267,
ZNF432, ZNF514, ZNF680, ZNF689, ZNF706, ZNF708, ZNF83, ZWILCH, ZWINT
